Organism: Mus musculus (genes given as human orthologs)
Source: Harmonizome dataset MPO Gene-Phenotype Associations
Set type: phenotype
Association: gene-phenotype associations from phenotyping studies of knockout mice
Measurement: association by various assays depending on phenotype

Genes (35):
MARK2, DDR2, CBS, PTGS1, GNRH1, TSHR, FZD4, FSHR, NR5A2, LHCGR, CSF2, ADCYAP1, FSHB, IRS2, KPNA1, RBMS1, INHBA, MBOAT4, POR, CNR1, ABCA1, BMAL1, CLOCK, AKR1C3, HPGD,
LHB, AFP, NOS3, TIMP1, CDK4, NR2F2, EGR1, GNRHR, PRLR, ESR1

Gene list: abnormal circulating progesterone level
anomaly in the blood concentration of the antiestrogenic steroid released by the corpus luteum that stimulates the uterus to prepare for pregnancy (Mammalian Phenotype Ontology, MP_0005184)
Link: http://www.informatics.jax.org/searches/Phat.cgi?id=MP:0005184
